Organism: Homo sapiens
Source: Probes & Drugs

Targets (17):
- GABRA2 (gamma-aminobutyric acid type A receptor subunit alpha2): antagonist; biochemical pActivity 5.52
- GABRG2 (gamma-aminobutyric acid type A receptor subunit gamma2): antagonist; biochemical pActivity 5.52
- GABRA1 (gamma-aminobutyric acid type A receptor subunit alpha1): antagonist; biochemical pActivity 5.52
- GABRD (gamma-aminobutyric acid type A receptor subunit delta): antagonist; biochemical pActivity 5.52
- GABRQ (gamma-aminobutyric acid type A receptor subunit theta): antagonist; biochemical pActivity 5.52
- GABRA3 (gamma-aminobutyric acid type A receptor subunit alpha3): antagonist; biochemical pActivity 5.52
- GABRB2 (gamma-aminobutyric acid type A receptor subunit beta2): antagonist; biochemical pActivity 5.52
- GABRB3 (gamma-aminobutyric acid type A receptor subunit beta3): antagonist; biochemical pActivity 5.52
- GABRA4 (gamma-aminobutyric acid type A receptor subunit alpha4): antagonist; biochemical pActivity 5.52
- GABRA5 (gamma-aminobutyric acid type A receptor subunit alpha5): antagonist; biochemical pActivity 5.52
- GABRA6 (gamma-aminobutyric acid type A receptor subunit alpha6): antagonist; biochemical pActivity 5.52
- GABRB1 (gamma-aminobutyric acid type A receptor subunit beta1): antagonist; biochemical pActivity 5.52
- GABRP (gamma-aminobutyric acid type A receptor subunit pi): antagonist; biochemical pActivity 5.52
- GABRG3 (gamma-aminobutyric acid type A receptor subunit gamma3): antagonist; biochemical pActivity 5.52
- GABRE (gamma-aminobutyric acid type A receptor subunit epsilon): antagonist; biochemical pActivity 5.52
- GABRG1 (gamma-aminobutyric acid type A receptor subunit gamma1): antagonist; biochemical pActivity 5.52
- AR (androgen receptor): antagonist; biochemical pActivity 6.8; cellular pActivity 7.79; drug target

Compound: apalutamide
